Compound: LUBELUZOLE
Species: Homo sapiens
Database: Probes & Drugs

Targets (5):
- CALM: biochemical pActivity 5.54
- SCN1A (sodium voltage-gated channel alpha subunit 1): biochemical pActivity 5.53
- SCN2A (sodium voltage-gated channel alpha subunit 2): biochemical pActivity 5.53
- SCN3A (sodium voltage-gated channel alpha subunit 3): biochemical pActivity 5.53
- SCN5A (sodium voltage-gated channel alpha subunit 5): inhibitor
